GO term: cysteine-type endopeptidase activity
Species: Gallus gallus
Database: Gene Ontology annotations
Description: Catalysis of the hydrolysis of internal, alpha-peptide bonds in a polypeptide chain by a mechanism in which the sulfhydryl group of a cysteine residue at the active center acts as a nucleophile.
Identifier: GO:0004197
Synonyms: thiol endopeptidase activity
Parent terms: is a endopeptidase activity; is a cysteine-type peptidase activity
Child terms with annotated genes: GPI-anchor transamidase activity (1); calcium-dependent cysteine-type endopeptidase activity (15); ubiquitin-like protein-specific endopeptidase activity (4)
Aspect: molecular function
Evidence codes: IBA biological aspect of ancestor; IDA direct assay; IEA electronic annotation; IMP mutant phenotype; ISS sequence or structural similarity

Genes annotated directly (8):
- ATG4A (autophagy related 4A cysteine peptidase): enables, IBA
- CAPN7 (calpain 7): enables, IBA
- CASP6 (caspase 6): enables, IMP PMID:11953316; IEA; ISS; IBA
- CASP7 (caspase 7): enables, IDA PMID:14583630; IEA; IBA
- CTSK (cathepsin K): enables, IEA; ISS; IBA
- USP10 (ubiquitin specific peptidase 10): enables, ISS
- USP13 (ubiquitin specific peptidase 13): enables, ISS; IEA
- USP37 (ubiquitin specific peptidase 37): enables, IEA; ISS

Genes annotated directly: enables, IEA (31):
USP16, CAPN15, CAPN14, BLMH, SFRP1, CAPN13, OMP, USP30, CAPN10, UCHL1, CAPN3, CAPN9, CASP14, CAPN1, CAPN2, TINAGL1, CAPN6, CASP18, USP33, PCASP1, PCASP2, CAPN8, USP20, CFLAR, USP48,
USP1, CASP3, CASP10, PCASP3, TINAG, USP49

Genes annotated directly: enables, IBA; IEA (9):
ATG4B, ATG4C, CTSC, CTSL2, CTSO, CTSS, LOC100857883, LOC420160, LOC426093

Genes annotated directly: enables, IEA; IBA (8):
A0A8V0ZGA5, CASP1, CASP2, CASP8, CTSB, CTSH, ESPL1, LGMN

Further genes annotated to more specific terms (8):
ADGB CAPN11 PIGK PTK2 SENP1 SENP2 SENP6 SENP7
